# GMP reductase complex

Organism: Rattus norvegicus
Source: Gene Ontology annotations
Aspect: cellular component
Evidence codes: IEA electronic annotation

An oxidoreductase complex which is capable of GMP reductase activity. It catalyses the irreversible reaction: GMP + 2 H+ + NADPH => IMP + NADP+ + NH4.

Genes annotated directly (2):
- Gmpr2 (guanosine monophosphate reductase 2): part of, IEA
- Gmpr (guanosine monophosphate reductase): part of, IEA

Identifier: GO:1902560
Parent terms: is a oxidoreductase complex
